Organism: Macaca mulatta
Source: Gene Ontology annotations
Aspect: biological process
Evidence codes: IEA electronic annotation

Genes annotated directly (1):
- SERPINE1 (serpin family E member 1): involved in, IEA

GO term: dentinogenesis
The process whose specific outcome is the formation of dentin, the mineralized tissue that constitutes the major bulk of teeth. Dentin may be one of three types: primary dentin, secondary dentin, and tertiary dentin.
Identifier: GO:0097187
Synonyms: dentin development; dentine development
Parent terms: is a odontogenesis of dentin-containing tooth; is a anatomical structure formation involved in morphogenesis
